Organism: Mus musculus
Source: RegNetwork

Targets (2):
- Prmt7 (protein arginine N-methyltransferase 7)
- Ubtf (upstream binding transcription factor, RNA polymerase I)

Regulator: Ctcfl (CCCTC-binding factor like)
